PD179496
Homo sapiens, Probes & Drugs

Targets (4):
- OPRK1 (opioid receptor kappa 1): cellular pActivity 5.97
- OPRD1 (opioid receptor delta 1): cellular pActivity 4.25
- OPRL1 (opioid related nociceptin receptor 1): cellular pActivity 7.21
- OPRM1 (opioid receptor mu 1): cellular pActivity 5.44
